Organism: Drosophila melanogaster
Source: Alliance of Genome Resources disease annotations
Evidence codes: IEA electronic annotation

Associated genes (1):
- CG10283 (uncharacterized protein): implicated via orthology, IEA based on CCDC50 (Hsa)

Disease: autosomal dominant nonsyndromic deafness 44
An autosomal dominant nonsyndromic deafness that is characterized postlingual onset with low to mild frequency progressive hearing loss and has material basis in mutation in the CCDC50 gene on chromosome 3q28.
Identifier: DOID:0110569
Synonyms: autosomal dominant deafness 44; AUTOSOMAL DOMINANT NONSYNDROMIC HEARING LOSS 44; CCDC50-RELATED CONDITION; DFNA44
Parent terms: is a autosomal dominant nonsyndromic deafness
